TG(20:3n6/22:0/22:4(7Z,10Z,13Z,16Z))
Homo sapiens, Harmonizome dataset HMDB Metabolites of Enzymes

Link: http://www.hmdb.ca/metabolites/HMDB53716
Set type: metabolite
Association: protein-metabolite associations by manual literature curation
Measurement: association by literature curation

Genes (34):
APOA1, APOA4, APOA5, APOB, APOC3, APOE, CD36, CEL, CES1, CETP, CPT1A, CPT1B, CPT2, DGAT1, DGAT2, LIPA, LIPC, LIPE, LIPF, LIPG, LPL, MGLL, MOGAT1, MOGAT2, MOGAT3,
MTTP, P4HB, PLB1, PNLIP, PNLIPRP1, PNLIPRP2, PNPLA3, PNPLA4, SLC27A1
